Organism: Mus musculus
Source: Alliance of Genome Resources curated wild-type expression
Aspect: anatomical structure

Genes expressed here (5):
- Pecam1 (platelet/endothelial cell adhesion molecule 1): (TS26, immunohistochemistry) PMID:11493558
- Vwf (Von Willebrand factor): (TS26, immunohistochemistry) PMID:11493531
- Heyl (hairy/enhancer-of-split related with YRPW motif-like): (TS21, RNA in situ) PMID:22711520
- Acta2 (actin alpha 2, smooth muscle, aorta): (TS26, RNA in situ) PMID:11493558
- Akr1c6 (aldo-keto reductase family 1, member C6): (TS23, RNA in situ) PMID:21267068

Structure: left lung vascular element
Identifier: EMAPA:17660
Parent terms: is a lung vascular element; part of left lung
Child terms with annotated genes: left lung lobar bronchus vascular element (1)
